SNORA73B (Homo sapiens): relations recorded in curated interaction databases

SNORA73B interacts with RNA18S5 (IntAct) [PMID 27184079]; RNA28S5 (IntAct) [PMID 27184079]; RNU1-1 (IntAct) [PMID 27184079]; SIRT7 (BioGRID) [PMID 26867678]; TRIM25 (BioGRID) [PMID 29117863].